# type 1 diabetes mellitus 2

Organism: Drosophila melanogaster
Source: Alliance of Genome Resources disease annotations
Evidence codes: IEA electronic annotation

A type 1 diabetes mellitus that has material basis in autosomal dominant inheritance of mutation of the INS gene on chromosome 11p15.5.

Associated genes (3):
- Hex-C (Hexokinase C): implicated via orthology, IEA based on Hk2 (Mmu)
- Hex-t1 (Hexokinase testis 1): implicated via orthology, IEA based on Hk2 (Mmu)
- Hex-t2 (Hexokinase testis 2): implicated via orthology, IEA based on Hk2 (Mmu)

Identifier: DOID:0110741
Synonyms: IDDM2; insulin-dependent diabetes mellitus 2; T1D2
Parent terms: is a autosomal dominant disease; is a inherited metabolic disorder; is a type 1 diabetes mellitus
